Organism: Homo sapiens
Source: MSigDB 2026.2.Hs, Human Phenotype Ontology

Members (240):
RDH11, EYS, REEP6, TRNT1, RNASEH1, GRM6, CAV1, SAXO6, COX8A, ABCA4, BBS2, WFS1, FSD1L, MT-ND2, SLC24A1, CNGB1, FLVCR1, PRCD, MT-ND6, OPN1MW, NOTCH2NLC, FASTKD2, IFT172, CC2D2A, MT-TL1,
IMPG1, ZNF513, MT-CO2, MT-TK, TULP1, PUS1, ATXN7, PISD, SURF1, RDH12, MT-TS1, ARHGEF18, MT-ND1, FSCN2, USH2A, TTC8, ARL3, RIMS1, BBS1, BEST1, DHDDS, MPV17, MKKS, CLRN1, RNU6-9,
IFT88, PCARE, SCO2, MERTK, CNGA3, PRDX1, IDH3G, MT-TQ, GUCY2D, IMPDH1, POMT2, RGR, RNU6-2, RP1L1, CHM, ZFYVE26, AGBL5, KIAA1549, MT-TV, RNU4-2, SDHD, RAB28, PRPH2, MT-ATP6, UBAP1L,
FKRP, MMACHC, LCA5, MT-TS2, PRPF4, PDE6G, LAMB2, NR2E3, TMEM216, RAX2, CDHR1, TTPA, SEMA4A, LARGE1, RPGR, PRPF8, ROM1, RLBP1, ARL2BP, PEX5, COX6B1, GSS, HGSNAT, HADHB, AHI1,
PEX1, AMACR, CRB1, UNC119, MFSD8, NDUFB11, COX15, MAK, CLN3, JAG1, CFAP20, ARL6, TOPORS, HADH, TACO1, CABP4, MSTO1, ARSG, FDXR, ZNF408, ADAM9, SPATA7, CCDC28B, MT-TH, NMNAT1,
LRAT, RDH5, TRIM37, OTX2, COQ8B, TLCD3B, NCAPG2, TUB, RPE65, HADHA, COA8, MORC2, POC1B, RBP3, AIRE, RP9, CTNS, TIMP3, CERKL, MT-TF, PROM1, MKS1, PNPLA6, SDHB, IDH3B,
VPS13B, FAM161A, ALMS1, NGLY1, AIPL1, ALDH3A2, ARL13B, ATF6, MT-ND3, SAG, IFT43, ERCC3, HCCS, POMT1, CA4, CACNA1F, CNNM4, MT-TW, PDE6A, HKDC1, COX10, RNU6-8, RNU6-1, GUCA1B, CYP4V2,
RP2, PRPF31, DRAM2, KCNJ13, MFRP, CNGA1, CRX, COX7B, NRL, ACOX1, PRPF3, CFAP410, HK1, IMPG2, PRPF6, MT-CO3, OFD1, IFT140, SLC7A14, GMPPB, CLCC1, ERCC8, MT-CO1, SCAPER, TTLL5,
DHX38, POLR3A, POMGNT1, KLHL7, ERCC6, GUCA1A, MT-ND4, MT-TN, MT-ND5, MED12, PITPNM3, LZTFL1, IDH3A, TBC1D32, PDE6B, CFAP418, SDHAF1, NDUFAF1, OPN1LW, ERCC4, ISCA1, SNRNP200, SCO1, PANK2, MT-ATP8,
RPGRIP1, RNU4ATAC, KIZ, SDHA, NEK2, PEX2, RRM2B, VCAN, BBS9, CACNA2D4, MECR, RHO, AHR, RP1, BBS5

Gene list: HP_PIGMENTARY_RETINOPATHY
Pigmentary retinopathy. An abnormality of the retina characterized by pigment deposition. It is typically associated with migration and proliferation of macrophages or retinal pigment epithelial cells into the retina; melanin from these cells causes the pigmentary changes. Pigmentary retinopathy is a common final pathway of many retinal conditions and is often associated with visual loss. [https://orcid.org/0000-0003-0986-4123]
Exact source: HP:0000580
